Gene set: cilium assembly (GO:0060271)
Species: Drosophila melanogaster
Database: FlyEnrichr library GO Biological Process 2018
Set type: genes annotated to a Gene Ontology biological process

Genes (78):
ana1, Arl6, asl, atk, B9d1, B9d2, BBIP1, BBS1, BBS4, BBS5, BBS8, BBS9, btv, Bug22, Cby, Cc2d2a, Cdlc2, Cep290, CG10874, CG11760, CG13999, CG14105, CG14367, CG14995, CG15208,
CG3085, CG32819, CG3769, CG42366, Cluap1, ctp, Dhc16F, dila, dnd, dtr, DZIP1, Efhc1, hmw, IFT20, IFT43, IFT46, IFT52, IFT54, IFT57, Kap3, Klp10A, Klp64D, l(2)41Ab, LRR, Mks1,
nompB, OSCP1, Oseg1, Oseg2, Oseg4, Oseg5, Oseg6, pnut, rempA, Rilpl, Rsph1, Rsph9, sac, Sas-4, Septin1, Septin2, Septin4, Septin5, Tektin-A, Tektin-C, tilB, TMEM216, Ttc26, Ttc30, TTLL3B,
unc, unc-119, Zmynd10
